Organism: Homo sapiens
Source: Harmonizome dataset TargetScan Predicted Nonconserved microRNA Targets
Set type: microRNA
Association: target gene-microRNA associations predicted using nonconserved miRNA seed sequences
Measurement: association by computational motif search

Genes (799):
BCAS4, SLC25A46, AZIN2, TRIM13, CNTN1, NIBAN3, SOAT2, OR13A1, AP4S1, VSIG10, CTSB, SELL, NONO, TCHHL1, SIGLEC5, CYP2J2, BMP8A, FGF12, TMPPE, USP39, CCDC141, PPP1CC, GLUD1, ZKSCAN1, STARD7-AS1,
AQP8, ZNF80, TTI2, DNMT3A, ATRNL1, ARGLU1, MEDAG, RBBP7, CLXN, MLLT11, CLP1, GLI1, CASP14, SEMA6A, VTA1, ZNF331, ZNF8, EGR1, NLRC3, ERCC3, GABRA3, CRYZL1, INPP5F, CAPN9, TDRD1,
PLA2G5, TET3, UBE2N, SERPINB4, PANK1, CWC27, CDK12, PDE4C, KRTAP4-12, IGDCC4, ZRANB1, COX10, NR2C2, SRBD1, HOXB2, GPR179, RADX, SSUH2, FLT1, BAP1, METTL25B, HOXB5, ADHFE1, ADAMTS1, ATF7IP2,
STING1, BFAR, PLPP5, ERRFI1, ST6GAL1, C16orf78, ITIH5, JMY, PTPRS, ATRX, OAS2, ALDH3B2, UCMA, ANP32B, NTRK3, YJU2, PCNX4, PHETA2, FARP2, SYNDIG1, CD300LG, ANXA11, KLHL30, DHPS, R3HCC1L,
CASP3, TBX19, WNT10B, MME, LRCH1, CACNA2D4, CHST12, SLC22A2, AADACL4, SS18, ATP6V1G1, KRIT1, F8, IER3, B3GALT1, B3GLCT, SPTLC3, RIBC1, CRBN, DOK5, RAD18, IL9R, OTUD5, KHSRP, EIF3D,
CASC3, PXT1, SLC39A9, AFAP1L2, KIAA1328, NXF3, F8A1, NCKAP5, CFAP57, ARFGAP1, BLMH, HCRTR1, FDX1, RPUSD2, PLA2G4E, RUSF1, EGFR, PCGF2, PDGFRA, NFE2L3, GOLGA1, TBC1D10B, IFT54, PIGR, FLT3,
MAP3K3, PAQR4, PTGES, HDGF, VSIG1, NRIP3, TSPAN1, RGS3, FAM107A, NEBL, ATCAY, NAT9, COMMD9, GPR146, PDAP1, KLC2, SLC11A2, TSLIG2, PTDSS1, PRDM2, SH3D19, COL9A2, MNAT1, PIM2, CRYBG1,
ZCCHC18, TMEM18, SIRPG, SLC18A3, PDSS2, ZPR1, MOCS2, GAS7, RPS24, RBL2, EPHA7, GPX5, ZFY, DPY19L1, TPRA1, LY6G6C, ABCB8, BNIPL, SLA2, ZC4H2, SEMA6D, DNHD1, REPIN1, NUDT18, VENTX,
ARAP1, NCAPH2, LEFTY2, PPP1R8, SEMA4F, ZNF559, TMUB2, MMAA, AQP4, SPIN4, EPHX2, XKR4, TOR1A, TSPAN5, VIPR2, TMEM214, PROC, PLCG1, CCDC69, STMN1, ATP6V1E1, AFAP1L1, IL11, CNGB3, LCT,
PVR, IFIT5, DHDDS, SGPL1, SEC14L1, ERBB2, STKLD1, SLCO1A2, IGFBP4, CXCR5, DRD4, OTUD7B, TNS4, FBN1, HOXA1, SMIM8, C5AR2, CAPZA1, RIC8B, POLR3GL, PARP16, JPH3, INSM2, MOXD1, GRIA1,
GPLD1, NMRK1, SPTLC2, TVP23A, SPSB3, FSCB, KRT80, PRR20B, RPL32, SYF2, PPIP5K1, TMED2, CNGB1, PRR20E, TRNP1, PRR20D, PRR20C, ZNF213, MOB3A, USP25, CGN, TOM1L2, ZNFX1, ANK2, PIANP,
CYP4V2, UPK1A, LCE1E, KASH5, FNDC4, CIMAP1D, GNA11, SCGN, KIAA2013, HAND1, PRR20A, CNOT8, MDH1B, POU2AF1, SPHKAP, ACSBG1, POLK, PNLIPRP3, NAV2, ABCC5, ZNF251, COPA, TMBIM6, ST6GALNAC5, FUS,
RMND5B, MAGEE2, FAM220A, TTLL7, OTUD6A, IL12RB1, LFNG, THY1, GNAT1, TUFT1, BCL11A, FNBP1L, FAM78A, CNP, ADAM12, CALD1, CDC14B, KDM5A, WDR55, STK24, P2RX1, MARS2, GNE, KAZN, CCDC140,
KCNJ5, ABCF2, ZNF548, KLHL7, GLRB, ENPP6, ARFIP1, TTC16, SCCPDH, CDH6, SOD3, BLOC1S4, NUB1, ANTXR2, ADPRH, CDON, TNFRSF10C, APOL3, ANO1, FN3KRP, LITAF, TNIP3, ALDH4A1, ZSCAN10, GIMAP1,
OLFM4, APOL4, LRG1, LPIN2, EFCC1, RBM4, TTC9, ZFP3, AKAP10, ATOH8, C16orf86, APOBEC3F, ST3GAL2, CLTA, RNF217, UBAP2, ELFN2, DUXA, PRR29, PECAM1, CALCA, YTHDF1, DOK3, ASB6, CINP,
PEX12, PRSS16, PHF12, TCP11L1, FAM3A, MCU, DPPA4, MLH3, ATXN7L1, POLQ, TMPRSS3, ZNF250, PIP5K1A, ZNHIT6, HDAC9, SLC7A6, TCOF1, DIABLO, ADCY3, LMX1A, C2CD4B, KRT38, EMB, SRP54, SSU72,
PLSCR1, KIF6, RP9, XPR1, CSTB, WDHD1, VSTM4, USH2A, FECH, CACUL1, IFT56, PCYT1B, TRIB1, CNTF, ZSCAN2, KRTAP5-2, CLCA2, PHLDA1, KRTAP5-10, SIDT1, APOL2, DDX51, FOXRED2, PFKFB4, VWA3B,
HLTF, RNASE12, RNASEL, PDE11A, WBP1L, SRPRA, RBM22, B3GALT5, C11orf87, ZFYVE16, BCL2L1, GLT6D1, VPS26C, MYH10, PDE1C, CLSTN2, ENTPD2, VHL, TRAPPC8, COL6A2, SLC29A4, LAMC2, SLC39A11, RET, PNMA2,
FGF11, RUFY2, ZNF445, PAPOLA, CD68, CCDC3, HLA-A, ZNF483, BCL11B, MICAL2, CAAP1, LARS2, LMLN, SLC27A1, KRTAP4-8, MAP10, RASL10B, PAXX, SIX1, PDYN, EIF4H, ASCC1, GALNT2, TP73, KIF21A,
ADRB2, KRT3, HTR2C, ELK4, PDK3, SGK1, EEF2K, PLET1, PEX11B, TAB3, MRPL4, PLSCR2, DNAJC27, DUSP10, SLC32A1, SLC47A1, PRMT6, SEC23A, CD207, TNR, RALGPS2, CELF1, UBQLN2, SIRPB1, LRRTM2,
TNFRSF1B, SON, CORO2B, CTSK, C15orf62, PLAC9, HS6ST3, TRMT10B, PTGER4, POFUT1, IGSF5, MAP3K21, NXPH4, KCTD12, RCAN2, ZNF529, CLDN18, CHRNA4, SMURF1, GIPC1, METTL15, PIEZO2, NOTCH3, ARHGEF10, PPM1L,
ZYG11A, MRPL17, SSPOP, UBXN1, MAK16, TIPE2, APTX, MYO1D, ATP1B2, HECTD2, NIT2, KIAA1217, ZMPSTE24, SNTN, MTRR, RUNX1, FKBP4, CCNL2, CD8A, STAT1, CEACAM1, PDE6A, HPS3, GP2, FAM180A,
PAMR1, EPOP, TRIM32, FKBP14, CLEC6A, MIEF2, ZNF626, RUSC1, TTC13, EPHA5, IDE, SHFL, IFNL1, HCLS1, ZNF580, CLEC1A, PABIR3, PGRMC2, HAND2, CDYL, HOXA3, DOCK8-AS1, GINS3, STAT6, RAD1,
ATOX1, RSKR, TMF1, APCDD1L, DHTKD1, FAM120C, GEMIN8, CABLES1, TWIST1, IL17D, KLHL20, TRAF1, ZFYVE26, SLC39A14, SYNGR3, REDIC1, PLEKHB2, OLFM2, PYM1, STMND1, NHS, ADAM21, RBM15B, PSD3, RMI2,
SIRPB2, ASCL4, STRN3, FZD5, CTSO, CDC6, GSPT2, CXCL5, OPCML, YWHAZ, GPNMB, AP4M1, SIN3B, ANKRD34C, CECR2, TRAK1, KRTAP4-11, ARHGAP19, FUT9, POU3F1, NANOG, RAI14, BHLHE40, FAM133A, RCC1,
ZFHX3, CD1C, PRICKLE1, JMJD6, KCNJ5-AS1, STK25, DNPH1, AMN1, B3GNT8, SLC46A1, MED28, FGD6, JTB, TRIB3, TPP1, TNFSF4, BRD4, ARID1A, SRRD, DHX58, TRIM22, HSPA5, TMEM62, TRIM27, ATP11C,
CSNK1E, PPFIA4, KLHL34, IFT70A, PIGZ, ZNF416, TRPV1, GAPT, ID4, PGM2L1, C16orf54, PSME3, CCNI2, SNTB2, TRIM40, ANKRD36B, GIPC2, SEMA5A, RDH12, PDE8B, CPN2, ATRN, PCSK7, WDR26, BAALC,
LINC02915, CSF1, SRGAP3, GID4, CANT1, CEP44, UNC80, NR3C1, REXO1L1P, PTAR1, BDH2, ADAM32, PML, MYADM, FOXJ2, CSMD3, RAD51D, PURB, IER5L, SPECC1, MAZ, CAPRIN2, KRTAP5-11, SLC26A8, EMILIN3,
CLIC4, MED14, REEP4, TBC1D2B, PHF8, TSGA10, KIF3A, OLFML1, TDRKH, CDH23, IPO11, DEGS2, DDA1, KDM4C, CCDC71L, TANC1, ADGRL3, ALPK3, PHACTR3, FKBP7, BNIP1, ZNF18, CYB5R3, ATMIN, CELF3,
KCNS1, IPO13, NUP188, PHYHIPL, MPZL2, PHETA1, CPS1, COG2, ACKR2, SLC4A8, ZIC1, CLSTN3, ENY2, RNASEH2B, PPM1A, WIPF2, APEX2, CHCHD1, TEAD2, ITPR2, MSL3, MSMO1, TACO1, LMO7, SMARCA2,
SERTAD3, RIC8A, HNF1B, WDR33, TMEM135, FAM91A1, PEX6, TAP2, ARPP19, ITGAL, MAPK13, C6orf136, PARP9, ALOX15, RHEB, TJP2, CUX1, ARHGAP23, KLK5, MC2R, KRT31, ANKRD44, PLCB3, TMBIM1, HOXA10,
SLC17A7, EXO5, TKFC, FLYWCH1, PALM, SF3B3, DCTN5, SRPK1, ADIPOQ, NOLC1, EGLN1, RNASE13, PLLP, MMP11, PLAAT5, FBXW11, CA1, KLHL26, ATP6V1C1, KIAA0232, QKI, KXD1, IGSF6, SEC22A

Gene list: hsa-miR-4533
Link: http://www.targetscan.org/cgi-bin/targetscan/vert_70/targetscan.cgi?mirg=hsa-miR-4533
